Organism: Caenorhabditis elegans
Source: Alliance of Genome Resources curated wild-type expression

Genes expressed here (3):
- inx-13 (Innexin): (Nematoda Life Stage, in situ reporter) PMID:19621339
- mls-2 (Homeobox protein mls-2): (embryo Ce, in situ reporter) PMID:22537498
- ptr-10 (SSD domain-containing protein): (Nematoda Life Stage, in situ reporter) PMID:18508862

Structure: OLQshVL
Quadrant outer labial sheath
Identifier: WBbt:0004428
Parent terms: is a OL sheath cell; part of anterior ganglion (post); part of OL quadrant ventral left sensillum
